Organism: Saccharomyces cerevisiae
Source: YeastEnrichr library PPI Hubs BioGRID 2018
Set type: interaction partners of the named gene

Genes (80):
PWP2 HRR25 UTP6 DHH1 KRE33 TPK1 MRD1 BUD3 SSD1 RRP12 KRR1 CDC14 DSN1 SLI15 SOF1 CCT6 MDR1 BRX1 NOP14 NOP58 PUF3 NAN1 HTB1 CCT2 CCT3
SSB2 NOP1 UBP10 HHT1 RVB1 HIR1 UTP8 BUD21 CIN8 RRP5 NMD2 ENP1 UTP10 SBA1 UTP4 NET1 ARB1 RPP0 FUS3 NOP9 DIP2 BMS1 PHO4 TMA19 RPC82
BUL2 UTP20 UTP15 BIR1 UTP22 SPT2 CLU1 SSA1 TIF4631 POL5 SHO1 NOP56 RPL4A FAF1 UTP13 HAS1 UTP9 VAM6 STE20 PHO85 MMS22 YCK1 MPP10 YCK2 NOC4
RRP7 MNP1 HHT2 UTP21 SBP1

Gene set: UTP7
